Gene list: PMC6727143 F3
Species: Homo sapiens
Database: Enrichr library PFOCR Pathways 2023
Study: PMC6727143
Set type: genes read from a pathway figure of a published paper
Resource: https://pfocr.wikipathways.org/

Genes (14):
SHB, TEC, FOS, CTLA4, CD4, CSK, PLP2, CD28, PTPN7, GRP, FYN, ITK, GRB2, LCK
